Gene group: Succinate-CoA ligase subunits (SUCL)
Species: Homo sapiens
Database: HGNC gene groups
Description: Succinate-CoA ligase (SUCL) is a mitochondrial enzyme that catalyses the reversible conversion of succinyl-CoA and ADP or GDP to succinate and ATP or GTP. SUCL is composed of an alpha subunit, encoded by SUCLG1, and a beta subunit, encoded by either SUCLA2 or SUCLG2. The alpha subunit forms a heterodimer with either of its beta subunits, resulting in an ADP-forming SUCL (A-SUCL)(EC 6.2.1.5) and a GDP-forming SUCL (G-SUCL)(EC 6.2.1.4), respectively. The beta subunits thus determine the substrate specificity of the enzymes. References: PMID:18392745.
Identifier: HGNC group 3751

Members (3):
- SUCLA2 (succinate-CoA ligase ADP-forming subunit beta)
- SUCLG1 (succinate-CoA ligase GDP/ADP-forming subunit alpha)
- SUCLG2 (succinate-CoA ligase GDP-forming subunit beta)
